# dilated heart right ventricle

Organism: Mus musculus (genes given as human orthologs)
Source: Harmonizome dataset MPO Gene-Phenotype Associations
Set type: phenotype
Association: gene-phenotype associations from phenotyping studies of knockout mice
Measurement: association by various assays depending on phenotype

the luminal space of the lower right chamber of the heart is increased in volume or area, usually with an increase in contained fluid (Mammalian Phenotype Ontology, MP_0002754)

Genes (45):
- ACKR3 (atypical chemokine receptor 3)
- ADAM19 (ADAM metallopeptidase domain 19)
- ADRA2B (adrenoceptor alpha 2B)
- ATP2A2 (ATPase sarcoplasmic/endoplasmic reticulum Ca2+ transporting 2)
- BAZ1B (bromodomain adjacent to zinc finger domain 1B)
- CAV1 (caveolin 1)
- CRK (CRK proto-oncogene, adaptor protein)
- DES (desmin)
- EDN1 (endothelin 1)
- FBLN5 (fibulin 5)
- FBN1 (fibrillin 1)
- FGF9 (fibroblast growth factor 9)
- FGFR1 (fibroblast growth factor receptor 1)
- FKBP1A (FKBP prolyl isomerase 1A)
- GAA (alpha glucosidase)
- GAB1 (GRB2 associated binding protein 1)
- HBEGF (heparin binding EGF like growth factor)
- HEY2 (hes related family bHLH transcription factor with YRPW motif 2)
- HMOX1 (heme oxygenase 1)
- IGF2R (insulin like growth factor 2 receptor)
- LDB3 (LIM domain binding 3)
- LMNA (lamin A/C)
- MEF2A (myocyte enhancer factor 2A)
- MOSPD3 (motile sperm domain containing 3)
- MYOZ2 (myozenin 2)
- NGF (nerve growth factor)
- NPR1 (natriuretic peptide receptor 1)
- NTF3 (neurotrophin 3)
- NTRK3 (neurotrophic receptor tyrosine kinase 3)
- OPA3 (outer mitochondrial membrane lipid metabolism regulator OPA3)
- PAX3 (paired box 3)
- PDGFB (platelet derived growth factor subunit B)
- PDGFRB (platelet derived growth factor receptor beta)
- PDLIM3 (PDZ and LIM domain 3)
- PIKFYVE (phosphoinositide kinase, FYVE-type zinc finger containing)
- PLCE1 (phospholipase C epsilon 1)
- PNPLA2 (patatin like domain 2, triacylglycerol lipase)
- PPP1R13L (protein phosphatase 1 regulatory subunit 13 like)
- RXRA (retinoid X receptor alpha)
- SEMA3A (semaphorin 3A)
- SLCO2A1 (solute carrier organic anion transporter family member 2A1)
- SOD2 (superoxide dismutase 2)
- SSR1 (signal sequence receptor subunit 1)
- TGFB2 (transforming growth factor beta 2)
- ZMPSTE24 (zinc metallopeptidase STE24)

Link: http://www.informatics.jax.org/searches/Phat.cgi?id=MP:0002754
